Organism: Mus musculus
Source: miEAA, GO Annotations indirect mature

microRNAs (36):
mmu-miR-101a-3p, mmu-miR-101b-3p, mmu-miR-144-3p, mmu-miR-1b-5p, mmu-miR-218-5p, mmu-miR-223-3p, mmu-miR-24-3p, mmu-miR-297a-5p, mmu-miR-297b-3p, mmu-miR-297b-5p, mmu-miR-297c-5p, mmu-miR-30e-5p, mmu-miR-329-3p, mmu-miR-335-3p, mmu-miR-342-3p, mmu-miR-362-3p, mmu-miR-377-3p, mmu-miR-466a-3p, mmu-miR-466b-3p, mmu-miR-466c-3p, mmu-miR-466d-3p, mmu-miR-466d-5p, mmu-miR-466e-3p, mmu-miR-466f-3p, mmu-miR-466h-3p,
mmu-miR-466i-3p, mmu-miR-466i-5p, mmu-miR-466k, mmu-miR-466l-5p, mmu-miR-466m-3p, mmu-miR-466o-3p, mmu-miR-466p-3p, mmu-miR-467g, mmu-miR-5119, mmu-miR-758-3p, mmu-miR-9-5p

microRNA set: presynaptic active zone assembly (GO:1904071)
